Organism: Homo sapiens
Source: Harmonizome dataset DGIdb Drug Targets 2026
Set type: drug
Association: protein-drug associations by data aggregation and curation
Measurement: association by data aggregation

Genes (9):
- ADRA2A (adrenoceptor alpha 2A)
- ADRA1A (adrenoceptor alpha 1A)
- ADRA2B (adrenoceptor alpha 2B)
- ADRA1B (adrenoceptor alpha 1B)
- ADRA1D (adrenoceptor alpha 1D)
- ADRA2C (adrenoceptor alpha 2C)
- DRD2 (dopamine receptor D2)
- CYP2C19 (cytochrome P450 family 2 subfamily C member 19)
- CYP2D6 (cytochrome P450 family 2 subfamily D member 6 (gene/pseudogene))

Set: PHENTOLAMINE
Link: https://dgidb.org/results?searchType=drug&searchTerms=PHENTOLAMINE
